Organism: Drosophila melanogaster
Source: Alliance of Genome Resources curated wild-type expression

Genes expressed here (26):
- ct (cut): (third instar larval stage, immunohistochemistry) PMID:11740944; (third instar larval stage, immunohistochemistry) PMID:32815271
- CadN (Cadherin-N): (embryonic stage, immunohistochemistry) PMID:9247265
- Alk (Anaplastic lymphoma kinase): (embryonic stage 11, immunohistochemistry) PMID:14757637
- zfh1 (Zn finger homeodomain 1): (third instar larval stage, immunohistochemistry) PMID:32815271
- sns (sticks and stones): (pupal stage P5(ii), immunohistochemistry) PMID:23048185; (pupal stage P6, in situ reporter) PMID:23048185; 2 more
- Itpr (Inositol 1,4,5,-trisphosphate receptor): (pupal stage, immunohistochemistry) PMID:7556937
- Mes2 (Mesoderm-expressed 2): (larval stage, immunohistochemistry) PMID:17029287
- twi (twist): (prepupal stage, in situ reporter) PMID:11740944; (pupal stage, immunohistochemistry) PMID:11740944; 28 more
- RNaseZ (Ribonuclease Z): (embryonic stage 13, in situ reporter) PMID:23867108
- pon (partner of numb): (embryonic stage 10, immunohistochemistry) PMID:9790529; (embryonic stage 11, immunohistochemistry) PMID:9790529; 1 more
- Delta (delta): (pupal stage P6, immunohistochemistry) PMID:23048185
- Con (Connectin): (embryonic stage, protein expression) PMID:1505024
- rols (rolling pebbles): (embryonic stage 11, RNA in situ) PMID:11709189; (embryonic stage 11, immunohistochemistry) PMID:11709189
- sd (scalloped): (pupal stage P6, in situ reporter) PMID:12921740; (larval stage, in situ reporter)
- Nrt (Neurotactin): (third instar larval stage, immunohistochemistry) PMID:32815271
- Mef2 (Myocyte enhancer factor 2): (dorsal closure stage, in situ reporter) PMID:8654890; (embryonic stage 13, in situ reporter) PMID:8654890; 5 more
- pnt (pointed): (prepupal stage P3, in situ reporter) PMID:15965980
- vg (vestigial): (embryonic stage 15, immunohistochemistry) PMID:11740944; (embryonic stage 17, immunohistochemistry) PMID:11740944; 4 more
- bap (bagpipe): (embryonic stage 11, in situ reporter) PMID:14757637
- Eip63E (Ecdysone-induced protein 63E): (embryonic stage, northern) PMID:8930898
- PlexA (Plexin A): (embryonic stage, RNA in situ) PMID:9875845
- sing (singles bar): (pupal stage P6, in situ reporter) PMID:25797154
- PlexB (Plexin B): (embryonic stage, RNA in situ) PMID:9875845
- mbc: (embryonic stage 12, immunohistochemistry) PMID:9245788
- Pdp1 (PAR-domain protein 1): (embryonic stage 13, RNA in situ) PMID:9409684
- Rbf (Retinoblastoma-family protein): (pupal stage P5, immunohistochemistry) PMID:30650361

Further genes annotated to more specific terms (76):
Abl Act88F Ama ap ara Argk1 bib blow Bsg btl caup CG16974 CG43658 CG5080 CHES-1-like croc dock E(spl)m2-BFM E(spl)m6-BFM ena eve ewg Fas3 FoxL1 Hand
hbs Him how htl jeb jumu kirre kn Kr l(1)sc lbe lbl lmd lms mew Mhc Mhcl mib2 mid nau Ndg Nep4 nkd Nlg1 nocte
nop5 numb org-1 Pak3 phyl pigs Poxm Rbfox1 rho rn rost rst Scr slou slp1 sls stumps sty Su(H) Swip-1 Ten-a Ten-m vn Vrp1 WASp
wb

Structure: myoblast
Muscle progenitor cell.
Identifier: FBbt:00005083
Parent terms: is a somatic precursor cell
Child terms with annotated genes: embryonic myoblast (51); embryonic precursor cell of adult muscle (51)
